Organism: Mus musculus (genes given as human orthologs)
Source: Harmonizome dataset MPO Gene-Phenotype Associations
Set type: phenotype
Association: gene-phenotype associations from phenotyping studies of knockout mice
Measurement: association by various assays depending on phenotype

Genes (20):
ARNT, CHM, DLX3, DNAJB6, ERF, ESRRB, FGFR2, GCM1, MAPK14, NCOA6, NODAL, PEG10, PNPLA6, SLC34A2, SLC8A1, SPINT1, TFAP2C, TMED2, XIST, ZFP36L1

Set: absent placental labyrinth
absence of the structure where embryonic blood vessels are surrounded by trophoblast cells and maternal blood (Mammalian Phenotype Ontology, MP_0003403)
Link: http://www.informatics.jax.org/searches/Phat.cgi?id=MP:0003403
